# mRNA N-acetyltransferase activity (GO:0106162)

Organism: Homo sapiens
Source: miEAA, GO Annotations indirect mature

microRNAs (23):
hsa-miR-1343-5p, hsa-miR-6825-5p, hsa-miR-4700-5p, hsa-miR-589-3p, hsa-miR-4687-3p, hsa-miR-4718, hsa-miR-6763-5p, hsa-miR-3150a-3p, hsa-miR-3064-5p, hsa-miR-6504-5p, hsa-miR-510-5p, hsa-miR-5000-5p, hsa-miR-7974, hsa-miR-149-5p, hsa-miR-320e, hsa-miR-759, hsa-miR-5580-5p, hsa-miR-512-5p, hsa-miR-8089, hsa-miR-4667-5p, hsa-miR-375-3p, hsa-miR-3175, hsa-miR-939-5p
